# podosome assembly

Organism: Homo sapiens
Source: miEAA, miRPathDB GO Biological process mature

microRNAs (9):
- hsa-miR-133b
- hsa-miR-6834-5p
- hsa-miR-1226-5p
- hsa-miR-203a-3p
- hsa-miR-133a-3p
- hsa-miR-200c-3p
- hsa-miR-200b-3p
- hsa-miR-6734-5p
- hsa-miR-133a-5p
